eukaryotic translation initiation factor 3 complex, eIF3m
Drosophila melanogaster, Gene Ontology annotations

An eukaryotic translation initiation factor 3 complex that contains the PCI-domain protein eIF3m.

Identifier: GO:0071541
Synonyms: eIF3m-containing eukaryotic translation initiation factor 3 complex
Parent terms: is a eukaryotic translation initiation factor 3 complex
Aspect: cellular component
Evidence codes: IBA biological aspect of ancestor; IEA electronic annotation

Genes annotated directly (1):
- eIF3m (eukaryotic translation initiation factor 3 subunit m): part of, IEA

Genes annotated directly: part of, IBA (4):
- eIF3a (eukaryotic translation initiation factor 3 subunit a)
- eIF3i (eukaryotic translation initiation factor 3 subunit i)
- eIF3f1 (eukaryotic translation initiation factor 3 subunit f1)
- eIF3f2 (eukaryotic translation initiation factor 3 subunit f2)
